SIRT2
Homo sapiens, miEAA, miRTarBase mature

microRNAs (2):
hsa-miR-21-5p hsa-miR-7-5p
